# Ehlers-Danlos syndrome classic-like 3

Organism: Rattus norvegicus
Source: Rat Genome Database disease ontology annotations
Evidence codes: ISO sequence orthology

This disease is an autosomal dominant connective tissue disorder characterized by joint hypermobility and frequent joint dislocations, atrophic scarring, prolonged bleeding time, and age-related aortic dilatation and rupture.

Genes annotated directly (1):
- Thbs2 (thrombospondin 2): ISO from ClinVar PMID:25741868 | susceptibility, ISO from OMIM

Identifier: DOID:9003822
Synonyms: EDSCLL3; EHLERS-DANLOS SYNDROME, CLASSIC-LIKE, 3; Ehlers-Danlos syndrome classic-like type 3
Parent terms: is a Ehlers-Danlos syndrome
